G protein mediated signaling pathway via Galpha12/Galpha13 family
Homo sapiens, Rat Genome Database Pathway Ontology annotations

Based on sequence similarity, the Galpha genes have been grouped into four classes. Exchange of GDP to GTP promoted through binding to receptors dissociates the heterotrimeric Galpa/beta/gamma complex. GTP-bound Galpha can then interact with downstream effectors. Lipid modification of Galpha regulates membrane localization and interactions with specific effectors.

Identifier: PW:0000230
Parent terms: is a heterotrimeric G protein mediated signaling pathway
Evidence codes: ISO sequence orthology; TAS traceable author statement

Genes annotated directly (6):
- AGTR1 (angiotensin II receptor type 1): ISO PMID:9092554
- CASR (calcium sensing receptor): TAS PMID:22192592
- GNA13 (G protein subunit alpha 13): ISO PMID:9092554
- GNB1 (G protein subunit beta 1): ISO PMID:9092554
- GNG3 (G protein subunit gamma 3): ISO PMID:9092554
- RGS12 (regulator of G protein signaling 12): TAS PMID:12239094
